GO term: exon-exon junction complex
Species: Drosophila melanogaster
Database: Gene Ontology annotations
Description: A multi-subunit complex deposited by the spliceosome upstream of messenger RNA exon-exon junctions. The exon-exon junction complex provides a binding platform for factors involved in mRNA export and nonsense-mediated mRNA decay.
Identifier: GO:0035145
Synonyms: EJC; exon junction complex
Parent terms: is a nuclear protein-containing complex
Child terms with annotated genes: exon-exon junction subcomplex mago-y14 (1)
Aspect: cellular component
Evidence codes: IBA biological aspect of ancestor; IDA direct assay; IEA electronic annotation; IPI physical interaction; TAS traceable author statement

Genes annotated directly (7):
- tsu (tsunagi): part of, IPI with mago PMID:20045686; IBA
- ranshi (ranshi): part of, IPI with mago PMID:20045686; IPI with tsu PMID:20045686
- Pym (Partner of Y14 and Mago): part of, IDA PMID:14968132; IBA
- btz (barentsz): part of, IEA; IBA
- mago (mago nashi): part of, IPI with tsu PMID:20045686; IEA
- Srrm1 (Serine-arginine repetitive matrix 1): part of, TAS PMID:12881430
- Upf2 (Upf2): part of, IBA
